# ankyrin binding

Organism: Sus scrofa
Source: Gene Ontology annotations
Aspect: molecular function
Evidence codes: IEA electronic annotation; ISS sequence or structural similarity

Binding to ankyrin, a 200 kDa cytoskeletal protein that attaches other cytoskeletal proteins to integral membrane proteins.

Genes annotated directly (1):
- RHCG (Rh family C glycoprotein): enables, IEA; ISS

Genes annotated directly: enables, IEA (14):
CDH1 FLNC KCNJ11 KCTD6 NRCAM OBSCN PTPRC RHAG RHBG SLC4A1 SLC8A1 SPTB SPTBN1 SPTBN4

Identifier: GO:0030506
Parent terms: is a cytoskeletal protein binding
